Organism: Canis lupus familiaris
Source: Gene Ontology annotations
Aspect: biological process
Evidence codes: IEA electronic annotation

Genes annotated directly: involved in, IEA (7):
APOA4, ELOVL5, SLC45A3, APOA5, APOC2, MLXIPL, MID1IP1

Further genes annotated to more specific terms (5):
- ABCD1 (ATP binding cassette subfamily D member 1)
- ABCD2 (ATP binding cassette subfamily D member 2)
- IL1B (interleukin 1 beta)
- PLA2G3 (phospholipase A2 group III)
- PLAA (phospholipase A2 activating protein)

GO term: positive regulation of fatty acid biosynthetic process
Any process that activates or increases the frequency, rate or extent of the chemical reactions and pathways resulting in the formation of fatty acids.
Identifier: GO:0045723
Synonyms: positive regulation of fatty acid anabolism; positive regulation of fatty acid biosynthesis; positive regulation of fatty acid formation; positive regulation of fatty acid synthesis; up regulation of fatty acid biosynthetic process; up-regulation of fatty acid biosynthetic process
Parent terms: is a regulation of fatty acid biosynthetic process; is a positive regulation of fatty acid metabolic process; is a positive regulation of lipid biosynthetic process
Regulates: positively regulates fatty acid biosynthetic process
Child terms with annotated genes: positive regulation of unsaturated fatty acid biosynthetic process (5)
